microRNA set: LRP10
Species: Homo sapiens
Database: miEAA, NPInter mature

microRNAs (3):
hsa-miR-143-3p, hsa-miR-4770, hsa-miR-6088
